Organism: Homo sapiens
Source: Harmonizome dataset CCLE Cell Line Gene CNV Profiles
Set type: cell line
Association: gene-cell line associations by copy number variation of gene across cell lines
Measurement: copy number variation by microarray

High copy number (290):
CDC42BPG, SPON1, NRXN2, HTATIP2, ADAMTS20, RASGRP2, CNTN1, IRAK4, SLC6A5, PUS7L, PRMT3, MEN1, MAP4K2, TWF1, DBX1, SF1, EHD1, CGN, PSMA1, PDE3B, PYGM, CYP2R1, COPB1, MIR4694, LOC100126784,
ACP6, BCL9, LINC00624, CALCB, CALCA, INSC, RRAS2, TYW1, TEAD1, FAR1, TSFM, EEF1AKMT3, METTL1, AVIL, CYP27B1, TAFA2, PSMD4, PIP5K1A, PSMB4, PI4KB, RFX5, ZNF687, SELENBP1, TNFAIP8L2-SCNM1, LYSMD1,
POGZ, SCNM1, TMOD4, VPS72, TMEM117, LINC00958, RASSF10, NDNF, SPRR2E, SPRR2B, AGAP2-AS1, TSPAN31, OS9, AGAP2, CHD1L, PDIA3P1, PRKAB2, NAV2, MARS1, INHBE, DDIT3, GLI1, ARHGAP9, MBD6, DCTN2,
OTUD7B, GABPB2, SEMA6C, TIPE2, CDC42SE1, MLLT11, C1orf56, MARCHF9, CDK4, FMO5, LOC728989, HRNR, TCHH, TCHHL1, S100A11, RPTN, RORC, LINGO4, THEM5, THEM4, C2CD4D, LOC100132111, S100A10, HYDIN2, MIR554,
TUFT1, KIF5A, PIP4K2C, SLC26A10P, ARHGEF25, B4GALNT1, DTX3, HORMAD1, ENSA, GOLPH3L, PRUNE1, MINDY1, BNIPL, CERS2, ANXA9, BLTP3B, THAP12, MRPL9, OAZ3, RIIAD1, TDRKH, SNX27, CELF3, VPS45, FCGR1CP,
INPP4B, SPRR3, SPRR1B, CTSS, SPRR2D, SPRR2A, FALEC, ECM1, TARS2, RPRD2, MIR4257, ADAMTSL4, MCL1, NBPF11, TMEM236, SETDB1, TRG-AS1, DDAH1, DHRS7C, CFAP52, PPIAL4E, S100A7, MAGOH2P, SCO1, TMEM220,
ADPRM, MYH3, MYH4, MYH1, MYH2, H3C13, FCGR1A, RCVRN, H2BC20P, GLP2R, CTSK, PIRT, TMEM238L, USP43, S100A6, S100A1, S100A14, S100A16, S100A13, CHTOP, MYH13, MTMR11, SF3B4, MYH8, FAM153A,
NEFH, LOC388692, FLNA, EMD, S100A5, S100A3, S100A4, S100A2, LOC645166, USP38, MIR4673, PLEKHO1, H2AC21, H2AC20, H2BC21, GAS7, PRPF3, C1orf54, CA14, APH1A, ANP32E, CIART, SHISA6, ZNF18, DNAH9,
SV2A, BOLA1, EXD3, SMARCA5, MRPS21, NBPF14, NBPF15, FAM3A, MIR744, MAP2K4, G6PD, IKBKG, F8, SMIM9, CTAG2, RPL10, SNORA70, SLC10A3, MRPL21, GAB3, SNORA56, SNORA36A, MIR664B, DKC1, GDI1,
FAM50A, ATP6AP1, DNASE1L1, TAFAZZIN, UBL4A, LAGE3, PLXNA3, SIK1, ELAC2, LINC00670, MYOCD, MIR5087, MPP1, ARHGAP44, HS3ST3A1, TPM3, MIR190B, CFAP141, SPRR4, SPRR1A, GJA8, CDRT15P1, GJA5, COX10-DT, LCE6A,
SMCP, GPHRB, KPLCE, LCE4A, LCE2A, LCE3A, LCE2D, LCE2B, LCE2C, LCE1C, IVL, ARNT, MIR658, MIR659, LCE1B, LCE1A, ANKRD54, GALR3, EIF3L, LCE1F, KPRP, NUP210L, GCAT, H1-0, TRIOBP,
LCE5A, CRCT1, LCE3E, LCE3D, SOX10, MIR4534, POLR2F, GAB1, CCND1, FGF19, LTO1, MGC12916, IGHMBP2, CDRT15, CRNN

Low copy number (428):
MIR26A2, ANKS4B, LDAF1, DCUN1D3, GDE1, DLG1, PDILT, PPHLN1, ZP2, CRYM, UMOD, ACSM3, ACSM5, VPS35L, GPRC5B, LOC81691, ERI2, AAR2, AQP8, LYRM1, GP2, ACSM1, KNOP1, ABCA15P, CCP110,
EPB41L1, THUMPD1, TMC5, RRN3P1, UQCRC2, VWA3A, MOSMO, TLDC2, RAB5IF, DSN1, TGIF2, MYL9, SLA2, TGIF2-RAB5IF, RRN3P3, ACSM2A, CDR2, POLR3E, RPS7, GLP1R, PDZD9, MTCL2, ZCRB1, YAF2, RIPPLY3,
LRIG3, ATP23, LOC100506844, IQCK, IGSF6, SNX29P1, DNAH3, NDRG3, PRICKLE1, B3GAT2, METTL9, GXYLT1, SLC16A7, HLCS, EEF2K, DLGAP4, CTDSP2, TSPAN7, PTPRT, TRIM48, GTF2E1, NORAD, ACSM2B, CD2AP, PGA4,
PGA3, SCAND1, PHF20, CNBD2, C11orf24, SLC12A1, NDUFS8, MIR4691, ALDH3B1, TCIRG1, SCARNA8, MRGPRD, ATP1B2, STRC, KMT5B, CHKA, PPFIA1, FADD, CTTN, MIR548K, HAUS6, TESMIN, GAL, LRP5, TMEM200A,
PDZRN4, OTOA, ANO1, PPP6R3, UNC93B1, INHBC, GPR139, CPT1A, OR5AK4P, OR5AK2, TMEM41A, TP53, SHANK2-AS1, OR5M1, OR9G9, OR5AR1, OR5AP2, OR9G1, OR9G4, THSD7B, MIR3664, OR8H2, OR8I2, OR5AS1, OR5F1,
OR7E5P, OR10AG1, TRIM51, OR5D16, OR5L2, OR5D18, OR8J3, OR8K5, OR5J2, OR8H3, FAM86C1P, LOC100507205, LRRC55, APLNR, MIR129-2, HNRNPKP3, MIR670, API5, DDX3X, SNORD67, MIR5582, SEC14L1P1, C11orf96, HSD17B12, OR5M10,
PRG2, PRG3, OR5I1, OR5W2, ACCS, OR5M11, OR5D14, OR5D13, OR5L1, OR5T2, CSTPP1, OR5T3, DHCR7, FLJ42102, CELF1, SSRP1, CNOT12, P2RX3, TTC17, LOC100129216, LRP4-AS1, CREB3L1, DGKZ, MIR4688, CHRM4,
MDK, MADD, MYBPC3, RAPSN, PSMC3, NR1H3, ACP2, PACSIN3, DDB2, ARFGAP2, TIMM10, SLC43A1, SLC43A3, EXT2, ACCSL, OR8U3, OR8U1, OR8J1, OR5M8, OR5M3, OR5M9, OR8K3, OR8H1, OR5T1, OR8K1,
CD82, NADSYN1, KRTAP5-7, KRTAP5-11, KRTAP5-9, KRTAP5-8, KRTAP5-10, CKAP5, ZNF408, MIR3160-2, MIR3160-1, ALKBH3-AS1, ALKBH3, SLC39A13, UBE2L6, CLP1, SERPING1, YPEL4, MIR130A, SMTNL1, RTN4RL2, LAMTOR1, FOLR3, MIR3165, ALX4,
RNF121, IL18BP, LOC100133315, FREY1, LARGE2, PEX16, MAPK8IP1, MED19, ZDHHC5, SLC35C1, CRY2, F2, ARHGAP1, FOLR1, PHOX2A, INPPL1, FOLR2, SYT13, MIR139, LRP4, NPIPB5, SMG1P1, ATG13, TP53I11, LINC02716,
LOC100507384, LOC221122, ARAP1, STARD10, MIR4692, PDE2A, ANAPC15, LRTOMT, NUMA1, CLPB, OR4C16, HARBI1, AMBRA1, ATG16L2, LIPT2, MIR4696, TOR3A, SSX8P, OR4C15, PRDM11, TPBGL, MIR326, KLHL35, RPS3, SNORD15A,
SNORD15B, MAP3K13, GLYATL2, GLYAT, OR2AT4, KCNE3, POLD3, RELT, P2RY6, SLCO2B1, FAM20B, MRPL48, COA4, DNAJB13, UCP3, UCP2, OR8U8, PGBP, CHST1, RNF169, SERPINH1, ARRB1, GDPD5, MOGAT2, FAM168A,
PHF21A, DEFB108B, P4HA3, CHRDL2, PGM2L1, ARHGEF17, P2RY2, SPCS2, ANGPTL1, PLEKHB1, KCTD21, OR6Q1, OR9I1, OR10W1, OR9Q2, KCTD14, CNTF, ZFP91, ZFP91-CNTF, LOC283214, DGAT2, MAP6, OR10Q1, CLNS1A, RALGPS2,
OMP, DNAJA3, NEU3, PPME1, TSPAN19, SLC6A15, PAAF1, AAMDC, INTS4, FCHSD2, ALX1, TSPAN18, OR5B12, OR5B2, OR5B21, THRSP, LPXN, C2CD3, MIR618, MIR4699, WNT11, XRRA1, GDPD4, GGTA1P, OR1S2,
OR1S1, NDUFC2, ALG8, NDUFC2-KCTD14, AQP11, RSF1, MKRN9P, NTS, B3GNT6, VASN, HMOX2, ZNF500, SEPTIN12, NMRAL1, SMIM22, DNAAF8, MYF6, MYF5, MIR617, UBN1, RASSF9, OR5B17, OR5B3, OR9Q1, RAB6A,
GALNT4, POC1B-GALNT4, RLIG1, TMTC3, CEP290, ZC3H11D, LOC728084, TSKU, MYO7A, CAPN5, C16orf89, NAGPA-AS1, NAGPA, CORO7, CDIP1, C16orf96, ANKS3, ROGDI, NUDT16L1, EMSY, GLIS2, PAM16, LRRIQ1, GUCY2EP, ZDHHC17,
CSRP2, DUSP6, ATP2B1, ATP2B1-AS1, MIR1252, KITLG, ALG1, EEF2KMT, ZSCAN10, SEC14L5, CCDC59, CORO7-PAM16, UBALD1, MGRN1, LIN7A, LRRC32, TFAP4, LOC100507501, GAB2, USP35, E2F7, ACSS3, UVRAG, GSN, POC1B,
PAK1, NARS2, ABL2

Gene set: LNZ308
Human glioblastoma cell line. (BRENDA Tissue and Enzyme Source Ontology, BTO_0004457)
